Gene set: anterior
Species: Homo sapiens
Database: Harmonizome dataset GeneRIF Biological Term Annotations
Set type: biological term
Association: gene-biological term associations from literature-supported statements describing functions of genes
Measurement: association by literature curation

Genes (240):
AGTR1, PKP3, YWHAZ, CAPN2, ACTG1, ANKK1, DRD2, PSEN1, OXCT1, COL12A1, CLU, STX1A, NRGN, MMP2, PON1, CHRDL1, NRG1, CRYGB, CTNNB1, LUM, OMG, EPYC, COMT, SMN1, ADAM9,
TGFB2, COL4A5, GP1BA, FSTL1, HIF1A, DTNBP1, KERA, COL11A1, GHRL, CAMK4, GLI2, CAPN1, TPM4, SLC6A4, BMP1, YWHAB, BCL11B, APP, RNH1, TUBB4B, OPRK1, CFI, COCH, PPIA, TGFB3,
ARHGDIA, OLFM3, CRP, GAPDH, CFB, CFH, LTBP2, PSEN2, MUC5AC, ADAM12, NPPB, MIR196A2, PDYN, TNF, POU1F1, PTPN22, TMPRSS2, MTHFR, IL6, ERBB4, SMAD7, TNFRSF1B, GDI1, IGF1, APOE,
CD276, MMP9, MET, NOS1, TBCE, CFL1, PITX3, DRD4, FABP1, FBN1, TUBB2A, CRYAA, CCN2, YWHAG, DDAH1, DIO2, CYP1B1, BMP2, BEST1, NPY, KALRN, OTX1, TNFRSF1A, LOXL1, PROP1,
LAMB1, VIP, GNRHR, IL1B, ADCY10, TPH1, GLE1, HTRA2, SLC6A3, NOS3, SOD2, FGFR2, EFEMP2, CPNE2, COL1A1, DTNA, CCL2, HCAR2, DCN, FOXO1, ACE, VIPR1, GNB2, AGT, TPH2,
GRM2, FMR1, TIMP1, RBM28, HCRTR1, HNRNPH3, HGF, GNB1, DPYSL2, LCN2, TPM1, RLN2, VCAN, CRYGD, TLR2, DIO1, TGFB1, LTA, MAF, NEFM, ALDH1A1, TLR4, TUBA1B, SNCA, ITGB3,
NOTCH3, GLUD1, MGST1, AKAP5, PRG4, CKBE, GSC, ACTB, IGF1R, VEGFA, MKI67, ALDH2, TAGLN3, ERG, FOXE3, CHRM2, UCHL1, CRYAB, HLA-B, HLA-DRB1, OLR1, TGFBI, MIR184, KDR, BDNF,
MSX1, ROBO1, FOXC1, RFX6, HARS2, NEFL, COL4A1, CALD1, ADAMTSL4, MKX, EXOSC3, INSR, CDH1, SMAD3, PCMTD1, KRT20, TPM2, PAX6, AGR2, BCL2, ALDOA, PDX1, PRDX1, ENO2, ATP5F1A,
ALDOC, SPTAN1, LMO4, IL2RA, TPM3, ASPM, FTL, PLEKHA7, HTR1A, PAK1, GHSR, GRIK1, SPARC, HMGB1, SPP1, COL5A1, EDN1, GRID1, CTLA4, ATP6V1B2, SCRN1, SRGAP1, IGF2R, LYZL2, HSPBAP1,
ST18, POMC, HESX1, EFEMP1, C1QTNF5, TRAF5, COL2A1, ITGA2, LHX3, MFGE8, FGF19, IGF2, PITX2, MT-ND1, ADM
